Organism: Homo sapiens
Source: Enrichr library PheWeb 2019
Set type: genes mapped to variants associated with a trait
Resource: http://pheweb.sph.umich.edu/

Genes (16):
MED13L, NT5C2, OR56A1, AL096677.1, LRRC4C, NINJ2, HS3ST4, THOC2, CNNM2, CWC22, SSTR4, AS3MT, OR56A4, PRKN, CD93, BORCS7-ASMT

Gene list: Anomalies of respiratory system, congenital
